Adventitial cell, Aorta
Mus musculus, CellMarker 2.0

Cell Ontology: CL:0002503
Papers: Pro-efferocytic nanoparticles are specifically taken up by lesional macrophages and prevent atherosclerosis. Nature nanotechnology 2020 (PMID 31988506)
Tissue: Aorta
Condition: normal

Marker genes (3):
- Mgp (matrix Gla protein): experiment (PMID 31988506)
- Acta2 (actin alpha 2, smooth muscle, aorta): experiment (PMID 31988506)
- Spp1 (secreted phosphoprotein 1): experiment (PMID 31988506)
